GO term: dCMP deaminase activity
Species: Bos taurus
Database: Gene Ontology annotations
Description: Catalysis of the reaction: dCMP + H2O = dUMP + NH4+.
Identifier: GO:0004132
Parent terms: is a hydrolase activity, acting on carbon-nitrogen (but not peptide) bonds, in cyclic amidines; is a deaminase activity
Aspect: molecular function
Evidence codes: IBA biological aspect of ancestor; IEA electronic annotation

Genes annotated directly (2):
- DCTD (dCMP deaminase): enables, IEA
- CDADC1 (cytidine and dCMP deaminase domain containing 1): enables, IBA
